GO term: insulin binding
Species: Homo sapiens
Database: Gene Ontology annotations
Description: Binding to insulin, a polypeptide hormone produced by the islets of Langerhans of the pancreas in mammals, and by the homologous organs of other organisms.
Identifier: GO:0043559
Parent terms: is a protein binding; is a peptide hormone binding
Aspect: molecular function
Evidence codes: IDA direct assay; IEA electronic annotation; IPI physical interaction; NAS non-traceable author statement

Genes annotated directly (5):
- C2CD2L (C2CD2 like): enables, IEA
- IDE (insulin degrading enzyme): enables, IDA PMID:17051221; IPI with INS PMID:20082125; IEA
- IGF1R (insulin like growth factor 1 receptor): enables, IPI with INS PMID:8452530
- INSR (insulin receptor): enables, IDA PMID:8440175; IPI with INS PMID:8452530
- PIK3R1 (phosphoinositide-3-kinase regulatory subunit 1): enables, IDA PMID:8440175

Complexes and other annotated entities (2):
- INSR-IGF1R, hybrid insulin receptor complex: enables, NAS PMID:35660159
- INSR, insulin receptor complex: enables, IDA PMID:29512653
